Organism: Homo sapiens
Source: miEAA, GO Annotations indirect mature

microRNAs (250):
hsa-miR-1-3p, hsa-miR-103a-3p, hsa-miR-106b-3p, hsa-miR-1224-3p, hsa-miR-1224-5p, hsa-miR-1225-3p, hsa-miR-1226-5p, hsa-miR-1231, hsa-miR-1233-3p, hsa-miR-124-3p, hsa-miR-125a-3p, hsa-miR-1260a, hsa-miR-1260b, hsa-miR-1268a, hsa-miR-1268b, hsa-miR-1284, hsa-miR-1304-5p, hsa-miR-1323, hsa-miR-1324, hsa-miR-133a-3p, hsa-miR-1343-5p, hsa-miR-136-5p, hsa-miR-1470, hsa-miR-147a, hsa-miR-148a-5p,
hsa-miR-149-3p, hsa-miR-15b-3p, hsa-miR-16-5p, hsa-miR-181a-5p, hsa-miR-181b-5p, hsa-miR-181c-5p, hsa-miR-181d-5p, hsa-miR-185-3p, hsa-miR-186-3p, hsa-miR-186-5p, hsa-miR-188-3p, hsa-miR-188-5p, hsa-miR-1914-5p, hsa-miR-192-5p, hsa-miR-196a-5p, hsa-miR-196b-5p, hsa-miR-19a-5p, hsa-miR-19b-1-5p, hsa-miR-19b-2-5p, hsa-miR-203a-5p, hsa-miR-203b-3p, hsa-miR-204-5p, hsa-miR-2052, hsa-miR-208a-3p, hsa-miR-208b-3p,
hsa-miR-210-5p, hsa-miR-211-5p, hsa-miR-2110, hsa-miR-212-5p, hsa-miR-2355-5p, hsa-miR-25-5p, hsa-miR-26b-5p, hsa-miR-29a-3p, hsa-miR-30a-3p, hsa-miR-30c-5p, hsa-miR-30d-3p, hsa-miR-30e-3p, hsa-miR-3127-3p, hsa-miR-3147, hsa-miR-3150a-3p, hsa-miR-3150b-3p, hsa-miR-3162-3p, hsa-miR-3175, hsa-miR-3186-3p, hsa-miR-3202, hsa-miR-324-3p, hsa-miR-329-3p, hsa-miR-335-3p, hsa-miR-335-5p, hsa-miR-33a-3p,
hsa-miR-346, hsa-miR-34a-5p, hsa-miR-3613-3p, hsa-miR-3616-3p, hsa-miR-362-3p, hsa-miR-3671, hsa-miR-3675-3p, hsa-miR-370-3p, hsa-miR-377-3p, hsa-miR-378a-5p, hsa-miR-3911, hsa-miR-3915, hsa-miR-3934-5p, hsa-miR-3937, hsa-miR-3938, hsa-miR-3941, hsa-miR-3960, hsa-miR-3977, hsa-miR-412-3p, hsa-miR-4260, hsa-miR-4262, hsa-miR-4263, hsa-miR-4270, hsa-miR-4271, hsa-miR-4283,
hsa-miR-4286, hsa-miR-4288, hsa-miR-4300, hsa-miR-4307, hsa-miR-4425, hsa-miR-4441, hsa-miR-4446-5p, hsa-miR-4450, hsa-miR-4469, hsa-miR-4485-5p, hsa-miR-4487, hsa-miR-4489, hsa-miR-4492, hsa-miR-4498, hsa-miR-4504, hsa-miR-4505, hsa-miR-4509, hsa-miR-450a-2-3p, hsa-miR-4511, hsa-miR-4524b-3p, hsa-miR-4635, hsa-miR-4667-3p, hsa-miR-4668-3p, hsa-miR-4680-5p, hsa-miR-4687-3p,
hsa-miR-4689, hsa-miR-4695-3p, hsa-miR-4706, hsa-miR-4710, hsa-miR-4721, hsa-miR-4725-3p, hsa-miR-4728-5p, hsa-miR-4731-5p, hsa-miR-4734, hsa-miR-4744, hsa-miR-4747-5p, hsa-miR-4749-3p, hsa-miR-4749-5p, hsa-miR-4755-5p, hsa-miR-4762-5p, hsa-miR-4780, hsa-miR-4783-5p, hsa-miR-4784, hsa-miR-4789-5p, hsa-miR-4799-5p, hsa-miR-499a-3p, hsa-miR-499b-3p, hsa-miR-5001-5p, hsa-miR-5006-3p, hsa-miR-5087,
hsa-miR-515-5p, hsa-miR-518b, hsa-miR-5193, hsa-miR-5196-5p, hsa-miR-519d-5p, hsa-miR-519e-5p, hsa-miR-532-3p, hsa-miR-541-3p, hsa-miR-542-3p, hsa-miR-548c-3p, hsa-miR-548o-3p, hsa-miR-548u, hsa-miR-5572, hsa-miR-5587-3p, hsa-miR-5591-5p, hsa-miR-5695, hsa-miR-5739, hsa-miR-574-5p, hsa-miR-576-5p, hsa-miR-5787, hsa-miR-605-5p, hsa-miR-607, hsa-miR-623, hsa-miR-625-5p, hsa-miR-632,
hsa-miR-640, hsa-miR-642a-3p, hsa-miR-642b-3p, hsa-miR-642b-5p, hsa-miR-644a, hsa-miR-647, hsa-miR-6516-3p, hsa-miR-6726-5p, hsa-miR-6747-3p, hsa-miR-6749-3p, hsa-miR-6752-3p, hsa-miR-6754-3p, hsa-miR-6754-5p, hsa-miR-6756-3p, hsa-miR-6763-5p, hsa-miR-6769a-3p, hsa-miR-6778-3p, hsa-miR-6778-5p, hsa-miR-6780b-3p, hsa-miR-6780b-5p, hsa-miR-6785-5p, hsa-miR-6790-3p, hsa-miR-6791-3p, hsa-miR-6791-5p, hsa-miR-6793-3p,
hsa-miR-6795-3p, hsa-miR-6795-5p, hsa-miR-6801-3p, hsa-miR-6803-3p, hsa-miR-6810-3p, hsa-miR-6810-5p, hsa-miR-6815-3p, hsa-miR-6821-3p, hsa-miR-6825-5p, hsa-miR-6826-3p, hsa-miR-6828-3p, hsa-miR-6829-3p, hsa-miR-6836-3p, hsa-miR-6837-3p, hsa-miR-6840-5p, hsa-miR-6842-3p, hsa-miR-6844, hsa-miR-6857-5p, hsa-miR-6858-5p, hsa-miR-6865-3p, hsa-miR-6866-3p, hsa-miR-6867-5p, hsa-miR-6883-3p, hsa-miR-6883-5p, hsa-miR-6885-3p,
hsa-miR-6887-3p, hsa-miR-6887-5p, hsa-miR-6893-3p, hsa-miR-7106-3p, hsa-miR-7106-5p, hsa-miR-7113-3p, hsa-miR-7158-3p, hsa-miR-7161-5p, hsa-miR-744-5p, hsa-miR-7515, hsa-miR-762, hsa-miR-764, hsa-miR-767-3p, hsa-miR-7845-5p, hsa-miR-7974, hsa-miR-8064, hsa-miR-8072, hsa-miR-8075, hsa-miR-8087, hsa-miR-8485, hsa-miR-892b, hsa-miR-920, hsa-miR-93-3p, hsa-miR-933, hsa-miR-939-5p

microRNA set: high voltage-gated calcium channel activity (GO:0008331)
